shikimic acid
Homo sapiens, DSigDB

Evidence: PubChem bioassay activity

Targets (1):
- CFTR (CF transmembrane conductance regulator)
